GO term: zeaxanthin catabolic process
Species: Mus musculus
Database: Gene Ontology annotations
Description: The chemical reactions and pathways resulting in the breakdown of zeaxanthin.
Identifier: GO:1901826
Synonyms: zeaxanthin breakdown; zeaxanthin catabolism; zeaxanthin degradation
Parent terms: is a xanthophyll catabolic process
Aspect: biological process
Evidence codes: ISS sequence or structural similarity

Genes annotated directly (1):
- Bco2 (beta-carotene oxygenase 2): involved in, ISS
